cardiac muscle cell differentiation
Homo sapiens, Gene Ontology annotations

The process in which a cardiac muscle precursor cell acquires specialized features of a cardiac muscle cell. Cardiac muscle cells are striated muscle cells that are responsible for heart contraction.

Identifier: GO:0055007
Synonyms: cardiomyocyte differentiation
Parent terms: is a cardiocyte differentiation; is a striated muscle cell differentiation; part of cardiac muscle tissue development
Child terms with annotated genes: atrial cardiac muscle cell differentiation (3); ventricular cardiac muscle cell differentiation (10); cardiac muscle cell development (50); cardiac pacemaker cell differentiation (8); cardiac muscle cell fate commitment (6); His-Purkinje system cell differentiation (2)
Aspect: biological process
Evidence codes: IBA biological aspect of ancestor; IEA electronic annotation; IMP mutant phenotype; ISS sequence or structural similarity

Genes annotated directly (12):
- SIK1 (salt inducible kinase 1): involved in, ISS; IEA
- ASB2 (ankyrin repeat and SOCS box containing 2): involved in, IMP PMID:32179481; IEA
- CBY1 (chibby 1, beta catenin antagonist): involved in, ISS; IEA
- SIRT6 (sirtuin 6): involved in, ISS; IEA
- NRG1 (neuregulin 1): involved in, ISS
- MYOCD (myocardin): involved in, ISS; IBA; IEA
- CARMN (cardiac mesoderm enhancer-associated non-coding RNA): acts upstream of or within, IMP PMID:26423156
- GREM1 (gremlin 1, DAN family BMP antagonist): involved in, IEA; ISS PMID:9660951
- MESP1 (mesoderm posterior bHLH transcription factor 1): involved in, IMP PMID:18297060
- BMP2 (bone morphogenetic protein 2): involved in, IMP PMID:21311046; IEA
- AKAP13 (A-kinase anchoring protein 13): involved in, ISS
- KDM6B (lysine demethylase 6B): involved in, IEA; ISS PMID:23856522

Genes annotated directly: involved in, IEA (7):
- NKX2-5 (NK2 homeobox 5)
- CALR (calreticulin)
- ALPK3 (alpha kinase 3)
- CACYBP (calcyclin binding protein)
- GATA4 (GATA binding protein 4)
- BMP4 (bone morphogenetic protein 4)
- TBX5 (T-box transcription factor 5)

Further genes annotated to more specific terms (51):
- ACTC1 (actin alpha cardiac muscle 1)
- ACTN2 (actinin alpha 2)
- ACVR1 (activin A receptor type 1)
- ADPRHL1 (ADP-ribosylhydrolase like 1)
- ALPK2 (alpha kinase 2)
- BMP10 (bone morphogenetic protein 10)
- BMPR1A (bone morphogenetic protein receptor type 1A)
- CCNB1 (cyclin B1)
- CDK1 (cyclin dependent kinase 1)
- CSRP3 (cysteine and glycine rich protein 3)
- CXADR (CXADR cell adhesion molecule)
- FHL2 (four and a half LIM domains 2)
- FHOD3 (formin homology 2 domain containing 3)
- HEY2 (hes related family bHLH transcription factor with YRPW motif 2)
- IRX3 (iroquois homeobox 3)
- ISL1 (ISL LIM homeobox 1)
- LRRC10 (leucine rich repeat containing 10)
- MAML1 (mastermind like transcriptional coactivator 1)
- MEF2C (myocyte enhancer factor 2C)
- MEIS1 (Meis homeobox 1)
- MIR195 (microRNA 195)
- MIR199A1 (microRNA 199a-1)
- MIR19B1 (microRNA 19b-1)
- MIR23A (microRNA 23a)
- MIR24-1 (microRNA 24-1)
- MYH11 (myosin heavy chain 11)
- MYH6 (myosin heavy chain 6)
- MYL2 (myosin light chain 2)
- MYLK3 (myosin light chain kinase 3)
- NEB (nebulin)
- NEBL (nebulette)
- NKX2-6 (NK2 homeobox 6)
- NPPA (natriuretic peptide A)
- NRAP (nebulin related anchoring protein)
- OBSL1 (obscurin like cytoskeletal adaptor 1)
- PDGFRA (platelet derived growth factor receptor alpha)
- PDGFRB (platelet derived growth factor receptor beta)
- PDLIM5 (PDZ and LIM domain 5)
- PLEC (plectin)
- PRICKLE1 (prickle planar cell polarity protein 1)
- PROX1 (prospero homeobox 1)
- SHOX2 (SHOX homeobox 2)
- SLC8A1 (solute carrier family 8 member A1)
- SORBS2 (sorbin and SH3 domain containing 2)
- TBX18 (T-box transcription factor 18)
- TBX3 (T-box transcription factor 3)
- TCAP (titin-cap)
- TTN (titin)
- VEGFA (vascular endothelial growth factor A)
- WNT3A (Wnt family member 3A)
- WT1 (WT1 transcription factor)
